IDH1
Homo sapiens, Harmonizome dataset Pathway Commons Protein-Protein Interactions

isocitrate dehydrogenase 1 (NADP+), soluble. Isocitrate dehydrogenases catalyze the oxidative decarboxylation of isocitrate to 2-oxoglutarate. These enzymes belong to two distinct subclasses, one of which utilizes NAD(+) as the electron acceptor and the other NADP(+). Five isocitrate dehydrogenases have been reported: three NAD(+)-dependent isocitrate dehydrogenases, which localize to the mitochondrial matrix, and two NADP(+)-dependent isocitrate dehydrogenases, one of which is mitochondrial and the other predominantly cytosolic. Each NADP(+)-dependent isozyme is a homodimer. The protein encoded by this gene is the NADP(+)-dependent isocitrate dehydrogenase found in the cytoplasm and peroxisomes. It contains the PTS-1 peroxisomal targeting signal sequence. The presence of this enzyme in peroxisomes suggests roles in the regeneration of NADPH for intraperoxisomal reductions, such as the conversion of 2, 4-dienoyl-CoAs to 3-enoyl-CoAs, as well as in peroxisomal reactions that consume 2-oxoglutarate, namely the alpha-hydroxylation of phytanic acid. The cytoplasmic enzyme serves a significant role in cytoplasmic NADPH production. Alternatively spliced transcript variants encoding the same protein have been found for this gene. [provided by RefSeq, Sep 2013] (NCBI Entrez Gene Database, 3417)

Link: http://www.ncbi.nlm.nih.gov/gene/3417
Set type: interacting protein
Association: protein-protein associations from low-throughput or high-throughput protein-protein interaction data
Measurement: association by data aggregation

Genes (561):
CCT3, PRKAR2A, DNM1, DNAJA1, ALDOC, LMAN2, MYO1F, SHMT2, PLOD1, COPA, PRKACA, TUBA1C, TUBA1A, SLC1A5, TRIM25, ATP1A4, ASNS, TMX1, OPA1, NSDHL, MARS1, RARS1, NRDC, RPS6KA3, SARS1,
ANXA6, NCSTN, MCM2, DDOST, FAR1, ESYT2, TMPO, CDK5, NIF3L1, PSMD11, HNRNPK, CSDE1, TNPO2, PSMD13, DCPH1, CAT, YBX3, LPCAT2, SF3B1, TECR, EIF3B, IKBIP, PRKDC, COPE, TALDO1,
DTD1, HSP90AA2P, ACTB, PDIA4, NIBAN1, TMED10, PEX5, SH3BP1, ATAD3C, PDIA6, ATP2B4, RPS11, PDIA3, PRXL2A, ATP5F1B, CAMK2D, YBX1, RPL18, CNOT3, ESYT1, PPP1CC, HSPA5, POLD1, OGDHL, ATP2A3,
ACO2, AP2B1, RPS7, RBBP4, SCFD2, RPS6KA2, TUBB4A, CLTC, LPCAT1, EEF1D, ATP1A3, ADK, ACAA1, UBA7, CCT6A, RPS10, CFL1, KYNU, FLNB, TUBB4B, ATP2B1, NONO, PKM, STAT3, ATP2B2,
MSH2, ALDH1L2, GOT1, PSMD6, FLNA, CYRIB, RAN, RNH1, AHNAK, PABPC1, TUBA3C, RAP2C, ZMPSTE24, GPI, PRDX2, ABAT, CYFIP2, GNAT3, MYG1, GNAI2, DNAJA2, TIMM50, GFPT2, YWHAB, PLS3,
NCAPG, WDR1, ATP4A, LANCL1, XPO4, ARHGEF7, SCCPDH, APEX1, DHCR7, PKLR, ATIC, PLAA, ARHGAP4, ELAVL1, DHX29, PSMD7, HSPE1, PAICS, PSMD3, PRKACB, CCT7, TRIM28, PSMC3, HSPA9, OGDH,
EEF1A1, TUBA1B, IQGAP1, TIMM44, CAPN2, CTSD, FDPS, SSBP1, PFN1, COPB1, CARD9, CPSF6, SERPINH1, COPG1, EZR, HSPA8, PTK2B, BZW2, GARS1, RUVBL1, PSMA5, HSPH1, DHX9, KLC1, SUMO4,
PRPF8, RAB1A, IPO5, ARHGAP1, FKBP8, XPOT, ATG7, PTMS, KCTD12, CEP57L1, MYO1E, RPS14, SMARCB1, CUL4A, FERMT2, HUWE1, ETFA, KPNB1, AP3B1, PLCB3, PSMD1, ECPAS, TNPO1, XRCC5, GNAL,
SEC23B, LRPPRC, ALDH18A1, PHGDH, PGK1, GFPT1, FDFT1, GAPDH, HEATR3, CCT8, SFXN3, CNDP2, THOP1, RPL31, EXOC5, EIF3D, HEBP2, PABPC3, DAGLB, DDX3X, NHERF1, PFKP, HARS1, GART, CLGN,
PUS1, VARS1, ACTG2, RPS25, DNM2, RPS24, OXSR1, PRMT5, TKT, NSF, OPLAH, ABCD1, SUGT1, PSMD12, CAND1, PDHA1, HNRNPA2B1, ZNFX1, HAT1, TRAP1, MAPK1, MTHFD1, EEF2, CYFIP1, AIMP1,
PRKAG1, HNRNPM, ACOT8, COPG2, M6PR, YWHAZ, UBE2H, PSMA7, AGPAT5, BUB3, RAB7A, LRRC8C, RTCB, STXBP2, DNM1L, SPTAN1, PSMC1, ALDOA, ACTN3, ACTN1, EIF3H, CCT2, PRDX1, ZHX1, DOCK8,
XRCC4, CARS1, HSPD1, AHCY, PRR4, LCP1, MYH10, UBC, CCT5, CHMP4A, EIF3F, SDHA, CS, RPLP0, ITGB2, ERLIN2, ILKAP, COLGALT1, KARS1, PSMC6, IKBKG, RCN1, PPP2R2D, SLC25A13, ACTN2,
NUMA1, CTTN, OXCT1, VDAC2, EFTUD2, KRT10, MTA2, SURF4, ANP32A, NUCLEOLIN, NME2, MARK2, GTF3C4, SRPRA, ACLY, KHSRP, ATP2A2, ATXN10, SIN3A, IPO9, CBX3, SCAMP3, CAD, NOMO1, DCTN2,
NPM1, SLC3A2, ANP32B, SF3A1, RNPEP, DHX15, IDH2, HSP90AB1, TARS1, AK1, UBE2L3, GNAS, CDC37, CAP1, RRM1, WDR77, PRKCD, AP3D1, CLIC1, UGDH, ALAD, SEC23A, DDB1, SBDS, PPA2,
SEC22B, ASF1B, SART3, GRK2, EEF1G, FKBP1A, CUL3, AP1B1, GNAO1, HYOU1, ARPC4, EIF4A2, ARF1, OTULINL, IPO8, USP15, VCL, VPS45, PLIN3, SLC7A5, TUFM, ATP1A2, CYRIA, PCBP1, EIF4A1,
G6PD, PRDX3, ATL3, EEF1A2, PDHB, GALK1, KRT77, HDHD5, FIS1, MDH2, TUBB, GSN, PSMC4, ACTC1, ADSS2, PGM2, APEH, DYNC1LI2, ACTN4, KIF5B, CLTCL1, LARS1, HSP90AB2P, MED14, EIF4G3,
SUN2, XPO1, ALDH2, PSMC5, DNAJC9, PPP1CB, PRMT1, DPYSL2, EFHD2, PSMD14, BAG6, MCM6, ERLIN1, ATP6V1A, ACAD9, KRT19, UQCRC2, PPP1CA, MYH9, HSP90B1, KRT8, SCYL1, GANAB, TXN, P4HB,
HSP90AA1, KRT18, WASHC5, PSMD2, TUBAL3, SYNE1, PABPC4, YWHAE, DNM3, ARHGEF2, IMMT, PPT1, RAB10, IMPDH2, PRDX6, DYNC1H1, FASN, DCK, ACTG1, CNOT11, ANXA2, SUMO2, DSP, HSP90AA4P, HNRNPR,
GNA12, RPS2, RACK1, HNRNPD, SLC25A12, INPP4B, ATAD1, COPB2, TRIP13, PPP2R2A, XPO7, RBBP7, DYNC1I2, XRCC6, NACA, PYGB, GMPS, ATP1A1, EIF4G1, CDK2, CNOT10, ATAD3A, QARS, TUBB8, CUL4B,
LDHA, OLA1, CTPS1, TUBB2A, HSP90AB4P, DLST, AARS1, SLC2A4, ZWILCH, PFKL, CHI3L1, NDUFS1, TPI1, DARS1, ENO1, HADHA, HSPA1B, NEK9, DHCR24, BZW1, TUBB3, GLRX3, PSMB2, PCK2, SERPINB8,
CKAP4, CPT1A, ERGIC3, RPS16, KIF5A, ELMO2, MCM5, TPM1, VPS35, SYNCRIP, KTN1, MCM4, PPP2CB, NME1, ATP6V1H, IKBKB, JUP, IPO7, HADHB, ATP6V1B2, RPS6KA1, UBE3C, CTPS2, UBA1, GNA13,
HSPB1, CDC73, CORO7, TPP1, NPEPPS, ATP2B3, TAGLN2, NCKAP1L, FAF2, VCP, PLS1, CSE1L, ATP2A1, SEC63, IARS1, RANBP1, BABAM2, SQOR, AK2, TUBB1, MOGS, PCBP2, GNAI3, CAPZA1, AFG3L2,
CANX, OTUB1, KIF5C, ABCF1, SLC25A24, GRK3, CSTF3, XPO5, HNRNPH1, RPS19, PDCD6IP
